Disease: congenital disorder of glycosylation Ik
Species: Rattus norvegicus
Database: Alliance of Genome Resources disease annotations
Description: A congenital disorder of glycosylation I that is characterized by severe developmental and psychomotor delay, muscular hypotonia, intractable early-onset seizures, and microcephaly and has material basis in homozygous or compound heterozygous mutation in the gene encoding beta-1,4-mannosyltransferase on chromosome 16p13.
Identifier: DOID:0080563
Synonyms: ALG1-congenital disorder of glycosylation; ALG1-related condition; CDG1K; CDG Ik; CDGIk; congenital disorder of glycosylation 1k
Parent terms: is a congenital disorder of glycosylation type I; is a autosomal recessive disease
Evidence codes: IEA electronic annotation

Associated genes (1):
- Alg1 (ALG1, chitobiosyldiphosphodolichol beta-mannosyltransferase): implicated via orthology, IEA based on ALG1 (Hsa), ALG1 (Sce)
